microRNA set: protein localization to perinuclear region of cytoplasm (GO:1905719)
Species: Mus musculus
Database: miEAA, GO Annotations indirect mature

microRNAs (19):
mmu-miR-106a-5p, mmu-miR-10a-5p, mmu-miR-10b-5p, mmu-miR-17-5p, mmu-miR-181a-5p, mmu-miR-20a-5p, mmu-miR-3067-5p, mmu-miR-324-3p, mmu-miR-329-3p, mmu-miR-340-5p, mmu-miR-342-3p, mmu-miR-362-3p, mmu-miR-377-3p, mmu-miR-466f-3p, mmu-miR-466i-3p, mmu-miR-466m-3p, mmu-miR-466o-3p, mmu-miR-466q, mmu-miR-93-5p
